Gene list: Scleroderma, Systemic
Species: Homo sapiens
Database: Harmonizome dataset CTD Gene-Disease Associations
Link: http://ctdbase.org/detail.go?type=disease&acc=MESH:D012595
Set type: disease
Association: gene-disease associations by manual literature curation
Measurement: association by literature curation

Genes (24):
HLA-DQB1, IRF5, TNIP1, RHOB, PSORS1C1, STAT4, CD247, IL4, IL5, IL13, IFNG, TNF, EGR1, HMOX1, NOS2, HSPA2, PTP4A1, TGFB1, IL6, GAS2, KLF4, G0S2, TP53, JUN
